PMC9450342-12920 2022 1348 MOESM3 ESM.xlsx-Sheet1-ABL1 ABL1
Homo sapiens, Enrichr library Rummagene kinases

Study: PMC9450342
Set type: gene sets mined from supplementary tables of open-access papers
Resource: https://rummagene.com/

Genes (323):
FGFR1, MPL, LYN, XRCC2, PRDM1, FGF3, HRAS, PRKN, AMER1, BRCA2, JUN, PDCD1, MAP2K1, H3-3A, CRKL, DIS3, CDC73, HNF1A, RPTOR, RAD52, NFE2L2, STAT3, RAD51C, MSH6, MYD88,
BAP1, CCND3, KDR, AXL, NOTCH1, JAK2, CCND2, EPHB4, MTOR, FUBP1, CDKN2A, EP300, MST1R, RAD54L, FLCN, CIC, CASP8, CDKN2C, SNCAIP, AKT2, CDK8, RNF43, MAPK1, ARFRP1, MEN1,
CDKN1B, RAD51B, KRAS, BCL6, ATRX, ARAF, RARA, MDM2, CTNNA1, QKI, SMAD2, AURKA, MCL1, IDH2, VEGFA, TP53, ERBB2, RBM10, ERRFI1, KMT2A, BTK, ZNF217, PMS2, GNAQ, FBXW7,
SMARCA4, MAP2K4, CD79B, TMPRSS2, IRF2, INPP4B, TERT, DNMT3A, CARD11, CCND1, EED, MET, POLE, CDK6, CD74, NOTCH2, FGF6, CBFB, FGFR2, MERTK, BCL2, BTG2, MSH2, CDKN2B, SETD2,
STK11, POLD1, MKNK1, GRM3, IKZF1, MYCL, NTRK2, CTNNB1, XPO1, TSC2, KLHL6, JAK3, ERBB4, PPP2R2A, TIPARP, PPP2R1A, TENT5C, MAP3K1, MUTYH, FLT3, NF1, GNA13, NT5C2, AKT1, PIK3C2B,
CHEK1, MTAP, BCORL1, FANCL, ACVR1B, GATA6, SDHB, TSC1, MITF, HGF, PDGFRB, RAD21, PIK3C2G, ERBB3, NSD2, IKBKE, NPM1, KDM5A, TET2, EZR, SOX9, SPEN, APC, MSH3, KDM6A,
HDAC1, NRAS, PPARG, MYCLP1, VHL, HSD3B2, MEF2B, BORCS8-MEF2B, RET, NKX2-1, HSD3B1, PDGFRA, PTPRO, ALOX12B, PBRM1, PARP1, SMO, SDHD, CTCF, BRCA1, IDH1, SMAD4, ALK, ARID1A, ERG,
TEK, FGFR3, ROS1, KIT, TBX3, PALB2, NTRK3, SYK, BCL2L2, BTG1, RICTOR, IGF1R, AKT3, FGF4, ETV6, CSF3R, GNA11, GNAS, MED12, MRE11, MAP3K13, NFKBIA, FLT1, KEL, FANCC,
CALR, RAD51D, STAG2, EPHB1, SDHA, FAS, BCOR, SF3B1, CUL4A, BCR, SLC34A2, BRAF, PTEN, ESR1, GSK3B, CBL, NF2, SMARCB1, SRC, WT1, CCNE1, CDH1, PTCH1, KEAP1, CD22,
PDK1, CYP17A1, MDM4, CEBPA, FGFR4, BCL2L1, GATA3, ASXL1, FOXL2, SGK1, GATA4, DDR1, MAF, IRS2, BRIP1, CHEK2, BRD4, EWSR1, FGF19, REL, CREBBP, PRKAR1A, RB1, SPOP, FANCA,
PRKCI, JAK1, AR, GID4, SOX2, ATM, FGF14, CSF1R, SDC4, RAC1, PIK3CA, ETV5, FGF12, PAX5, ZNF703, AXIN1, CDK12, U2AF1, H3-5, LTK, CD70, CD274, MLH1, PTPN11, RAF1,
CD79A, CXCR4, RAD51, MYCN, CDKN1A, DOT1L, RSPO2, DAXX, FH, BARD1, TNFAIP3, EGFR, TGFBR2, PIK3R1, SUFU, NSD3, KDM5C, PARP2, MYB, PIK3CB, PIM1, ATR, DDR2, PDCD1LG2, AURKB,
TYRO3, IRF4, TNFRSF14, NUTM1, FANCG, EPHA3, NOTCH3, ERCC4, NBN, EMSY, FGF10, PARP3, NTRK1, GABRA6, SOCS1, FGF23, ETV4, SDHC, CUL3, MAP2K2, CDK4, ID3, EZH2
